Organism: Danio rerio
Source: FishEnrichr library GO Biological Process 2018
Set type: genes annotated to a Gene Ontology biological process

Genes (16):
dlg2, LOC101885790, plekhf1, plekhf2, ppp1r12a, ppp1r12c, ppp1r2, ppp1r35, ppp1r36, ppp1r37, sh2d4a, tiprl, uri1, zgc:100829, zgc:92242, zmp:0000001167

Set: regulation of phosphatase activity (GO:0010921)
